# SUN1

Organism: Homo sapiens
Source: Enrichr library BioPlex 2017
Set type: proteins that physically interact with the named protein or belong to its complex
Resource: http://bioplex.hms.harvard.edu/

Genes (13):
CAPN6 CSGALNACT2 DPEP1 FBXO28 KCNS3 LRRTM1 MPPE1 SCARA3 TRIP6 TYW5 ZACN ZNF507 ZNRF4
